Transcription factor: GL3 (AT5G41315)
Species: Arabidopsis thaliana
Database: AGRIS AtRegNet

Confirmed direct targets, PMID 19247443 (7):
CYCA2;3, KAK, BRK1, CDC2, GL3, DIS1, AT1G77670

Unconfirmed direct targets, PMID 19247443 (693):
3BETAHSD/D2, AAT, ABCI20, ABP1, ACS1, AGAL1, AGL57, AGP11, AGP19, AGP3, AN3, ARFA1E, ARFB1A, ARI8, ARK2, ARLA1C, ARR11, ASPGB1, AT-HF, AT1G01930, AT1G02180, AT1G02405, AT1G02420, AT1G02610, AT1G04810,
AT1G04990, AT1G06100, AT1G06380, AT1G06515, AT1G06840, AT1G07200, AT1G07210, AT1G07870, AT1G08390, AT1G09060, AT1G09575, AT1G09590, AT1G09680, AT1G09690, AT1G10850, AT1G10900, AT1G11120, AT1G11440, AT1G12775, AT1G12870, AT1G12890, AT1G14800, AT1G15320, AT1G16040, AT1G16360,
AT1G16820, AT1G17630, AT1G18660, AT1G18720, AT1G19600, AT1G19810, AT1G19830, AT1G19930, AT1G20300, AT1G21550, AT1G21560, AT1G22410, AT1G23040, AT1G24822, AT1G24851, AT1G24967, AT1G24996, AT1G25025, AT1G25097, AT1G25112, AT1G25141, AT1G25180, AT1G26100, AT1G27385, AT1G27400,
AT1G27410, AT1G27752, AT1G28305, AT1G32860, AT1G33030, AT1G34200, AT1G42610, AT1G43502, AT1G48325, AT1G48610, AT1G49020, AT1G49030, AT1G51380, AT1G52300, AT1G52315, AT1G53790, AT1G54410, AT1G55830, AT1G55840, AT1G56420, AT1G60770, AT1G61100, AT1G61640, AT1G62660, AT1G63100,
AT1G63105, AT1G63110, AT1G66760, AT1G67450, AT1G67785, AT1G68160, AT1G68340, AT1G68680, AT1G68735, AT1G68970, AT1G68980, AT1G69400, AT1G70340, AT1G70360, AT1G70430, AT1G71060, AT1G71070, AT1G71090, AT1G72010, AT1G73050, AT1G73230, AT1G73750, AT1G73875, AT1G74450, AT1G74840,
AT1G75760, AT1G75770, AT1G76880, AT1G78230, AT1G79060, AT1G79080, AT1G79300, AT1G79710, AT2G02960, AT2G05260, AT2G06760, AT2G07699, AT2G10730, AT2G11440, AT2G14840, AT2G17695, AT2G17970, AT2G19000, AT2G19010, AT2G19290, AT2G21350, AT2G21380, AT2G21960, AT2G22270, AT2G22660,
AT2G24800, AT2G26220, AT2G27060, AT2G27460, AT2G28710, AT2G29790, AT2G30000, AT2G30350, AT2G30362, AT2G30985, AT2G33847, AT2G33850, AT2G35850, AT2G37030, AT2G37240, AT2G38365, AT2G40820, AT2G42030, AT2G42060, AT2G42760, AT2G42780, AT2G42930, AT2G42940, AT2G42950, AT2G43110,
AT2G43137, AT2G43138, AT2G44630, AT2G44640, AT2G44730, AT2G44735, AT2G45010, AT2G45290, AT2G45850, AT2G45860, AT2G45870, AT2G46550, AT2G47250, AT2G47500, AT2G47630, AT2G47895, AT2G48000, AT2G48020, AT2G48160, AT3G01015, AT3G01030, AT3G01705, AT3G02065, AT3G02070, AT3G02370,
AT3G02510, AT3G03890, AT3G04130, AT3G04140, AT3G05810, AT3G06433, AT3G06435, AT3G06437, AT3G06545, AT3G09010, AT3G09060, AT3G09630, AT3G10090, AT3G10100, AT3G10113, AT3G10116, AT3G10290, AT3G10300, AT3G10910, AT3G11770, AT3G11773, AT3G11800, AT3G11960, AT3G12470, AT3G12840,
AT3G12940, AT3G13310, AT3G13350, AT3G15010, AT3G15300, AT3G15420, AT3G15450, AT3G15640, AT3G15800, AT3G16280, AT3G17050, AT3G17950, AT3G18930, AT3G19870, AT3G22080, AT3G23200, AT3G24110, AT3G24120, AT3G25030, AT3G25550, AT3G25970, AT3G26890, AT3G28940, AT3G30846, AT3G31430,
AT3G42470, AT3G46300, AT3G46310, AT3G46390, AT3G46400, AT3G47570, AT3G49450, AT3G49810, AT3G49820, AT3G49830, AT3G49890, AT3G50810, AT3G50835, AT3G51140, AT3G52230, AT3G52285, AT3G53560, AT3G53580, AT3G55020, AT3G56590, AT3G56810, AT3G56820, AT3G56840, AT3G58510, AT3G58795,
AT3G60370, AT3G60410, AT3G60800, AT3G60810, AT3G61080, AT3G61900, AT3G62480, AT3G62490, AT4G00955, AT4G00960, AT4G01915, AT4G02480, AT4G02482, AT4G03000, AT4G04050, AT4G04750, AT4G06632, AT4G10810, AT4G10830, AT4G13540, AT4G14450, AT4G15450, AT4G17420, AT4G17430, AT4G17440,
AT4G17520, AT4G17700, AT4G18320, AT4G18530, AT4G19430, AT4G19500, AT4G20500, AT4G20510, AT4G20520, AT4G20530, AT4G20540, AT4G20550, AT4G20560, AT4G20570, AT4G20580, AT4G20590, AT4G20600, AT4G20610, AT4G20620, AT4G20630, AT4G20640, AT4G20650, AT4G20670, AT4G20690, AT4G20700,
AT4G20710, AT4G20715, AT4G20720, AT4G20725, AT4G20730, AT4G22820, AT4G25370, AT4G26795, AT4G26810, AT4G27340, AT4G28200, AT4G29735, AT4G30770, AT4G30780, AT4G30840, AT4G31760, AT4G32205, AT4G32215, AT4G32580, AT4G32600, AT4G33500, AT4G33625, AT4G37220, AT4G37230, AT4G37440,
AT4G37620, AT4G37660, AT4G38660, AT4G39150, AT4G39720, AT5G01740, AT5G03220, AT5G08390, AT5G08450, AT5G08460, AT5G10340, AT5G11240, AT5G11610, AT5G14680, AT5G14700, AT5G14710, AT5G14810, AT5G14820, AT5G14830, AT5G14840, AT5G16010, AT5G16550, AT5G16720, AT5G17040, AT5G17160,
AT5G17780, AT5G18490, AT5G18500, AT5G19930, AT5G23035, AT5G24320, AT5G25520, AT5G27340, AT5G28370, AT5G33410, AT5G35560, AT5G35738, AT5G38010, AT5G40855, AT5G40860, AT5G40910, AT5G41630, AT5G42460, AT5G44320, AT5G44330, AT5G44375, AT5G45670, AT5G45905, AT5G46020, AT5G46025,
AT5G48550, AT5G49945, AT5G50530, AT5G50540, AT5G50560, AT5G50640, AT5G50645, AT5G50660, AT5G53030, AT5G53360, AT5G53480, AT5G54710, AT5G54720, AT5G55010, AT5G56910, AT5G57815, AT5G58660, AT5G59250, AT5G59410, AT5G60430, AT5G61450, AT5G62800, AT5G64540, AT5G65445, AT5G65480,
AT5G65615, AT5G65820, AT5G65850, AT5G66080, AT5G66530, AT5G66535, AT5G67385, AT5G67410, AT5G67411, ATG8H, ATPQ, ATRER1C1, ATS1, ATSLY1, ATU2AF35A, ATX1, BAM2, BBX10, BEL10, BGAL14, BGAL5, BOA, BSL2, BSM, CA1,
CARAB-AK-LYS, CaS, CAX2, CDF1, CDF3, CFM2, CHR18, CHR8, CJD1, CKA1, CKL6, CKX4, CLE26, CLPB4, CNI1, COR413-PM2, CPK32, CPL3, CPSUFE, CRCK2, CRF6, CRK3, CRN, CSLA02, CTF2B,
CYP72A7, CYP79B3, CYP81D7, CYP96A1, DAC, DAG1, DDB1A, DGR2, DHAR1, DIP2, DPE2, DREB19, DUF2, EB1C, ECT10, EDA24, EIL3, EIN3, emb1441, EMB1444, EMB2730, EMB3103, EMB3114, EMB3127, ERD2B,
EXO70D1, FAS4, FCA, FEY, FKGP, FMO1, GAUT13, GDH3, GDPD2, GDPD4, GEX3, GGH2, GH9B7, GLR1.1, GPX8, GRF13, GT2, GTE6, HAP6, HAT2, HB-2, HCC1, HCF107, HCF164, HDA18,
HEN2, HIPP27, HMG, HPA1, HSFC1, HST, HTH, HVA22G, HXK3, IBH1, IBR10, ICR1, IMK2, IPMI2, IQD6, IREG2, KAN3, KASI, KCS6, KOM, LAC16, LD, LIG1, LLG2, LpxC2,
LpxC3, LpxC5, MAPKKK17, MBD7, MC7, MEE67, MGD1, MINE1, MIR160c, MKK3, MORF3, MSD1, MSR1, MTHSC70-2, MYB22, MYB67, NAC13, NACA2, NAT8, NATA1, NCS1, NDB1, NDPK2, NET1B, NET3A,
NF-YB7, NFU2, NHD2, NLP1, NOXY2, NSP1, NTRA, NUA, OEP16-3, OFP15, OFP6, ORG1, OTP85, P5CR, PAA1, PAP25, PAPS3, PARC6, PCR2, PERK14, PEX1, PEX14, PEX22, PFA-DSP1, PGPS2,
PGR7, PHB4, PHT3;1, PHT4;6, PIS2, PLAT1, Plsp2A, PnsB4, PnsB5, PnsL4, PPK1, PPR2, PRA1.B4, PSAH-1, PSP, PTAC15, RAB6A, RABA3, RDR1, RDUF2, RECA1, REP, RFR1, RGLG1, RHC1A,
RLK, RLK4, RLP42, RLP57, RPL21C, RRG, RRP41, RSH2, RUG1, SAG101, SCAR4, SDH3-2, SDH8, SDR2, SEC5B, SGT, SHOT1, SIP1A, SIR, SMC5, SNRK2.7, SOS2, SRC2, SRR1, SUVH1,
SVL5, SYP41, TAT7, TBL16, TBL19, TBL6, TCP1, TCP3, TCP4, TET9, TH9, TIC55-II, TIFY10B, TK1b, TKI1, TKPR2, TLP11, TPR3, TRANS11, TRM17, TRM25, TRM31, TUB1, TXND9, TYRDC,
UBC11, UBC37, UBP1B, UCH3, UGT71C2, UGT75B1, UGT76E12, UGT78D3, UMAMIT23, UNE5, UTr7, UVR3, WRI4, WRKY62, WRKY67, XYP1, YAO, Z-ISO
